Set: ADIPOR1
Species: Homo sapiens
Database: Enrichr library BioPlex 2017
Set type: proteins that physically interact with the named protein or belong to its complex
Resource: http://bioplex.hms.harvard.edu/

Genes (14):
GINM1 WFS1 TACR1 RUSF1 TMEM171 GNAI2 DENND10 TSPAN3 TMEM231 MRAP2 SLC22A16 SLC18A1 NT5E SPPL2B
